# GO0048861 leukemia inhibitory factor signaling pathway

Organism: Homo sapiens
Source: miEAA, miRWalk GO mature

microRNAs (20):
- hsa-miR-215-5p
- hsa-miR-330-5p
- hsa-miR-1296-5p
- hsa-miR-128-3p
- hsa-miR-1-3p
- hsa-miR-27a-3p
- hsa-miR-26b-5p
- hsa-miR-26a-5p
- hsa-miR-125b-5p
- hsa-miR-335-5p
- hsa-miR-346
- hsa-miR-590-3p
- hsa-miR-98-5p
- hsa-miR-192-5p
- hsa-miR-125a-5p
- hsa-miR-615-3p
- hsa-miR-101-3p
- hsa-miR-199a-5p
- hsa-miR-21-5p
- hsa-miR-223-3p
